# immunodeficiency 27A

Organism: Homo sapiens
Source: Alliance of Genome Resources disease annotations
Evidence codes: IAGP association of genotype and phenotype

A primary immunodeficiency disease characterized by high circulating levels of IFNG, failure of cellular responses to IFNG, and early and often fatal mycobacterial infections that has material basis in homozygous or compound heterozygous mutation in the IFNGR1 gene on chromosome 6q23.3.

Associated genes (1):
- IFNGR1 (interferon gamma receptor 1): implicated, IAGP

Identifier: DOID:0111955
Synonyms: autosomal recessive mendelian susceptibility to mycobacterial diseases due to partial IFNgammaR1 deficiency; autosomal recessive mendelian susceptibility to mycobacterial diseases due to partial interferon gamma receptor 1 deficiency; autosomal recessive MSMD due to partial IFNgammaR1 deficiency; autosomal recessive MSMD due to partial interferon gamma receptor 1 deficiency; IFNGR1 DEFICIENCY, AUTOSOMAL RECESSIVE; IMD27A
Parent terms: is a autosomal recessive disease; is a primary immunodeficiency disease; is a Nontuberculous Mycobacterium Infections
